Organism: Homo sapiens
Source: Enrichr library Rummagene signatures
Set type: gene sets mined from supplementary tables of open-access papers
Resource: https://rummagene.com/

Labelled up (101):
- MT1X (metallothionein 1X)
- GPR153 (G protein-coupled receptor 153)
- DNAH2 (dynein axonemal heavy chain 2)
- TCFL5 (transcription factor like 5)
- DRC11 (dynein regulatory complex subunit 11)
- LRP11 (LDL receptor related protein 11)
- CDH15 (cadherin 15)
- NAGS (N-acetylglutamate synthase)
- CA4 (carbonic anhydrase 4)
- ALCAM (activated leukocyte cell adhesion molecule)
- RASGRP3 (RAS guanyl releasing protein 3)
- BNC2 (basonuclin zinc finger protein 2)
- SULT1C3 (sulfotransferase family 1C member 3)
- PPDPF (pancreatic progenitor cell differentiation and proliferation factor)
- TRPC6 (transient receptor potential cation channel subfamily C member 6)
- POLR2M (RNA polymerase II subunit M)
- SERPINE1 (serpin family E member 1)
- NRGN (neurogranin)
- LXN (latexin)
- ZNF667 (zinc finger protein 667)
- PMP22 (peripheral myelin protein 22)
- KIT (KIT proto-oncogene, receptor tyrosine kinase)
- IER3 (immediate early response 3)
- TCF15 (transcription factor 15)
- BCHE (butyrylcholinesterase)
- GCOM1 (GCOM1, MYZAP-POLR2M combined locus)
- ISLR2 (immunoglobulin superfamily containing leucine rich repeat 2)
- WASF3 (WASP family member 3)
- COL22A1 (collagen type XXII alpha 1 chain)
- PLEKHG5 (pleckstrin homology and RhoGEF domain containing G5)
- NTSR1 (neurotensin receptor 1)
- MRAS (muscle RAS oncogene homolog)
- GJC2 (gap junction protein gamma 2)
- MAF (MAF bZIP transcription factor)
- VWCE (von Willebrand factor C and EGF domains)
- SCN9A (sodium voltage-gated channel alpha subunit 9)
- TGM2 (transglutaminase 2)
- CMBL (carboxymethylenebutenolidase homolog)
- MYZAP (myocardial zonula adherens protein)
- CDCA7L (cell division cycle associated 7 like)
- ITGAX (integrin subunit alpha X)
- KCNIP1 (potassium voltage-gated channel interacting protein 1)
- EFEMP1 (EGF-like fibulin extracellular matrix protein 1)
- SULT1C4 (sulfotransferase family 1C member 4)
- PGM5 (phosphoglucomutase 5)
- SERPINB8 (serpin family B member 8)
- SORL1 (sortilin related receptor 1)
- HS3ST1 (heparan sulfate-glucosamine 3-sulfotransferase 1)
- RELN (reelin)
- HOXA9 (homeobox A9)
- NDP (norrin cystine knot growth factor NDP)
- APLP1 (amyloid beta precursor like protein 1)
- N4BP3 (NEDD4 binding protein 3)
- DST (dystonin)
- DPY19L2 (dpy-19 like 2)
- MEOX2 (mesenchyme homeobox 2)
- P2RX6 (purinergic receptor P2X 6)
- BAMBI (BMP and activin membrane bound inhibitor)
- RET (ret proto-oncogene)
- UNC5A (unc-5 netrin receptor A)
- FLT4 (fms related receptor tyrosine kinase 4)
- PROM1 (prominin 1)
- NRCAM (neuronal cell adhesion molecule)
- MT2A (metallothionein 2A)
- DPY19L2P1 (DPY19L2 pseudogene 1)
- ZSCAN10 (zinc finger and SCAN domain containing 10)
- RAB17 (RAB17, member RAS oncogene family)
- PLAT (plasminogen activator, tissue type)
- KCNF1 (potassium voltage-gated channel modifier subfamily F member 1)
- SLC6A6 (solute carrier family 6 member 6)
- PREX2 (phosphatidylinositol-3,4,5-trisphosphate dependent Rac exchange factor 2)
- KBTBD11 (kelch repeat and BTB domain containing 11)
- LRFN4 (leucine rich repeat and fibronectin type III domain containing 4)
- SLC41A2 (solute carrier family 41 member 2)
- CTLA4 (cytotoxic T-lymphocyte associated protein 4)
- DPY19L2P2 (DPY19L2 pseudogene 2)
- NLE1 (notchless homolog 1)
- DPYD (dihydropyrimidine dehydrogenase)
- PIM1 (Pim-1 proto-oncogene, serine/threonine kinase)
- CDKN2C (cyclin dependent kinase inhibitor 2C)
- ANKRD1 (ankyrin repeat domain 1)
- TRPM6 (transient receptor potential cation channel subfamily M member 6)
- ITGA3 (integrin subunit alpha 3)
- ITPKA (inositol-trisphosphate 3-kinase A)
- NRIP3 (nuclear receptor interacting protein 3)
- MYO5C (myosin VC)
- ICOS (inducible T cell costimulator)
- PLCD3 (phospholipase C delta 3)
- CHSY3 (chondroitin sulfate synthase 3)
- SCHIP1 (schwannomin interacting protein 1)
- IL17RA (interleukin 17 receptor A)
- DAND5 (DAN domain BMP antagonist family member 5)
- TNFRSF12A (TNF receptor superfamily member 12A)
- SPP1 (secreted phosphoprotein 1)
- TYROBP (transmembrane immune signaling adaptor TYROBP)
- HPDL (4-hydroxyphenylpyruvate dioxygenase like)
- NNMT (nicotinamide N-methyltransferase)
- MAST4 (microtubule associated serine/threonine kinase family member 4)
- SCN11A (sodium voltage-gated channel alpha subunit 11)
- TUSC3 (tumor suppressor candidate 3)
- STK32B (serine/threonine kinase 32B)

Gene set: PMC4102954-bjc2014359x1.xls-Significantly Deregulated genes-Genes Up-Regulated In Secondary Angiosarcoma
Study: PMC4102954
